protein kinase A regulatory subunit binding
Bos taurus, Gene Ontology annotations

Binding to one or both of the regulatory subunits of protein kinase A.

Identifier: GO:0034237
Synonyms: PKA regulatory subunit binding
Parent terms: is a protein kinase A binding
Aspect: molecular function
Evidence codes: IBA biological aspect of ancestor; IDA direct assay; IEA electronic annotation; ISS sequence or structural similarity

Genes annotated directly (4):
- AKAP5 (A-kinase anchoring protein 5): enables, IEA; IBA
- ARFGEF1 (ADP ribosylation factor guanine nucleotide exchange factor 1): enables, IEA; ISS
- AKAP1 (A-kinase anchoring protein 1): enables, IBA; IEA
- WASF1 (WASP family member 1): enables, IDA (occurs in oocyte; occurs in animal zygote) PMID:15581863; IBA

Genes annotated directly: enables, IBA (5):
- AKAP14 (A-kinase anchoring protein 14)
- AKAP8 (A-kinase anchoring protein 8)
- PRRC1 (proline rich coiled-coil 1)
- WASF2 (WASP family member 2)
- WASF3 (WASP family member 3)

Genes annotated directly: enables, IEA (8):
ACBD3, AKAP11, AKAP19, AKAP9, KCNQ1, PRKACA, RYR2, SPATC1L
